# PMC10572663__F4

Organism: Homo sapiens
Source: Harmonizome dataset PFOCR Pathway Figure Associations 2024
Set type: pathway
Association: protein-pathway associations extracted from figures in published literature
Measurement: association by literature curation

Hypothetical contribution of EMT to the pathophysiology of pSS (Pathway Figure Optical Character Recognition, )

Genes (7):
COL1A2, ZEB2, TGFB1, TES, MMP9, COL3A1, SMAD2

Study: PMC10572663
Link: https://pfocr.wikipathways.org/figures/PMC10572663__F4.html
